Organism: Caenorhabditis elegans
Source: Gene Ontology annotations
Aspect: molecular function
Evidence codes: IEA electronic annotation

Genes annotated directly (1):
- C15C8.4 (Alpha-2-macroglobulin RAP C-terminal domain-containing protein): enables, IEA

GO term: low-density lipoprotein particle receptor binding
Binding to a low-density lipoprotein receptor.
Identifier: GO:0050750
Synonyms: LDL receptor binding; low-density lipoprotein receptor binding
Parent terms: is a lipoprotein particle receptor binding
